tachykinin
Homo sapiens, Harmonizome dataset GeneRIF Biological Term Annotations

Set type: biological term
Association: gene-biological term associations from literature-supported statements describing functions of genes
Measurement: association by literature curation

Genes (7):
CRHR1 GRP GRPR TAC1 TACR1 TACR2 TACR3
